TIFLUADOM
Homo sapiens, Probes & Drugs

Targets (4):
- CCKAR (cholecystokinin A receptor): biochemical pActivity 7.33
- OPRD1 (opioid receptor delta 1): biochemical pActivity 6.82
- OPRK1 (opioid receptor kappa 1): agonist; biochemical pActivity 8.8
- OPRM1 (opioid receptor mu 1): biochemical pActivity 8.71
